Organism: Homo sapiens
Source: Probes & Drugs

Targets (17):
- GABRD (gamma-aminobutyric acid type A receptor subunit delta): positive allosteric modulator
- GABRA4 (gamma-aminobutyric acid type A receptor subunit alpha4): positive allosteric modulator
- GABRB3 (gamma-aminobutyric acid type A receptor subunit beta3): positive allosteric modulator
- GABRA1 (gamma-aminobutyric acid type A receptor subunit alpha1): positive allosteric modulator
- GABRA6 (gamma-aminobutyric acid type A receptor subunit alpha6): positive allosteric modulator
- TSPO (translocator protein): agonist
- GABRB2 (gamma-aminobutyric acid type A receptor subunit beta2): positive allosteric modulator
- GABRA3 (gamma-aminobutyric acid type A receptor subunit alpha3): positive allosteric modulator
- GABRA2 (gamma-aminobutyric acid type A receptor subunit alpha2): positive allosteric modulator
- GABRG2 (gamma-aminobutyric acid type A receptor subunit gamma2): positive allosteric modulator
- GABRQ (gamma-aminobutyric acid type A receptor subunit theta): positive allosteric modulator
- GABRE (gamma-aminobutyric acid type A receptor subunit epsilon): positive allosteric modulator
- GABRA5 (gamma-aminobutyric acid type A receptor subunit alpha5): positive allosteric modulator
- GABRG1 (gamma-aminobutyric acid type A receptor subunit gamma1): positive allosteric modulator
- GABRP (gamma-aminobutyric acid type A receptor subunit pi): positive allosteric modulator
- GABRG3 (gamma-aminobutyric acid type A receptor subunit gamma3): positive allosteric modulator
- GABRB1 (gamma-aminobutyric acid type A receptor subunit beta1): positive allosteric modulator

Compound: Benzodiazepine
